Organism: Mus musculus
Source: miEAA, miRTarBase mature

microRNAs (1):
mmu-miR-3082-5p

microRNA set: Mapk1ip1l
